# adhesion of symbiont to host

Organism: Pseudomonas aeruginosa PAO1
Source: Gene Ontology annotations
Aspect: biological process
Evidence codes: IMP mutant phenotype

The attachment of a symbiont to its host via either adhesion molecules, general stickiness, or other mechanisms. The host is defined as the larger of the organisms involved in a symbiotic interaction.

Genes annotated directly (1):
- oprF (outer membrane porin F): involved in, IMP PMID:21189321

Identifier: GO:0044406
Synonyms: adhesion to other organism involved in symbiotic interaction
Parent terms: is a biological process involved in interaction with host
